PMC8113295-204 2021 3024 MOESM2 ESM.xlsx-up DEGs Sigma-Gene ID
Homo sapiens, Enrichr library Rummagene signatures

Study: PMC8113295
Set type: gene sets mined from supplementary tables of open-access papers
Resource: https://rummagene.com/

Labelled up (892):
A2M, ABCA8, ABCB11, ABCC1, ABCG1, ABHD6, ACADL, ACE, ACHE, ACSL1, ACTA2, ACTG2, ACTN1, ACTN2, ADAM12, ADCY4, ADGRE2, ADGRE5, ADGRG1, ADGRG3, AGL, AIFM2, AKAP8L, AKR1C1, AKR1C2,
AKR1C3, AKR1C4, ALDH9A1, ALDOC, AMIGO2, AMPD3, AMY1A, AMY1B, AMY1C, AMY2A, AMY2B, AMZ2, ANXA1, ANXA2, ANXA2P2, AP3M1, APBA1, APOE, APP, AQP1, AQP4, ARHGAP1, ARHGAP8, ARID4B, ARID5B,
ARIH1, ARL1, ARNT, ARNT2, ARPP19, ARRDC4, ASAH1, ASB3, ASCL1, ASNS, ASPN, ASS1, ATF3, ATF6, ATG3, ATG4C, ATP11C, ATP12A, ATP1B1, ATP2C1, ATP6AP1, ATP6V0E1, ATRAID, AXL, B2M,
B3GAT1, B4GALT5, BACE2, BAMBI, BBOX1, BBS10, BCAS2, BCL3, BDNF, BIRC6, BIRC8, BLCAP, BLOC1S2, BLVRB, BMP5, BNC2, BNIP3, BNIP3L, BRD3, BTG3, BUB1B-PAK6, BZW2, C1R, C1RL, C1S,
C5, CA2, CAB39, CACNA1A, CACNA1B, CALM1, CAMK2B, CAMSAP2, CARMIL1, CASC3, CASK, CASP1, CAST, CAV1, CAV2, CBX4, CCL2, CCNC, CCNG2, CD34, CD36, CD44, CD8A, CD9, CDC7,
CDH10, CDH11, CDH8, CDK5R1, CDKN1B, CDKN3, CEBPD, CENPA, CEP57, CFAP276, CFB, CFH, CFHR1, CFHR2, CFLAR, CGRRF1, CHIC2, CHMP2B, CHRNA4, CHRNB2, CHUK, CIB1, CLDN1, CLEC4A, CLK1,
CLTB, CLTC, CLU, CNN1, CNN3, CNOT4, CNTN1, COG7, COL10A1, COL11A1, COL12A1, COL15A1, COL16A1, COL1A1, COL1A2, COL3A1, COL4A2, COL5A1, COL5A2, COL6A3, COL8A2, COQ5, COXFA4, CPNE3, CREBRF,
CREG1, CREM, CRIM1, CRY1, CRYAB, CSF1, CSNK1E, CSRP1, CTH, CTSB, CTSD, CTSS, CX3CL1, CXCL1, CXCL12, CXCL14, CXCL2, CXCL3, CXCR4, CYBRD1, CYCS, CYP1B1, CYP24A1, CYP26A1, CYP26B1,
CYP2E1, CYP3A5, DAAM1, DACH1, DAD1, DCK, DCN, DCP1B, DCX, DDX10, DEPTOR, DFFB, DHRS7, DLG4, DMTF1, DNAJB6, DNAJB9, DNM1, DPP10, DPY30, DSG2, DTX3L, DUSP1, DUSP11, DUSP22,
DUSP3, DYNLL1, DYNLT3, EBF1, EBF3, EDEM1, EDN1, EDN3, EDNRA, EDNRB, EEF1A2, EFCAB14, EFNA1, EGF, EGFL6, EIF5, ELAVL1, ELAVL4, ELMOD1, EMP1, EMX2, ENC1, ENO2, EPHA3, EPHA8,
EPHB2, EPHB6, EPHX1, EPS15, ERO1A, ERO1B, ETFA, ETNK1, ETV1, EVL, F2R, F2RL2, FAIM, FAM174A, FAM20B, FAM229B, FAS, FBN1, FBXO11, FBXO21, FBXO32, FCHO1, FGF7, FIBIN, FIG4,
FIS1, FKBP14, FLRT2, FLT1, FN1, FNDC4, FOS, FOXA1, FOXJ3, FOXO3, FPGT, FSTL1, FSTL3, FTH1, FURIN, FUT1, FZD5, GABARAPL1, GABARAPL3, GABBR1, GABPB1, GABRA2, GABRB3, GAD2, GAP43,
GARRE1, GAS2, GATA2, GATA3, GBP1, GBP2, GBP3, GDA, GDPD5, GFAP, GFRA1, GGT5, GHR, GIN1, GJA1, GJB2, GLIS3, GLRX, GLUD1, GLUD2, GNAI1, GNAI2, GNAI3, GNAO1, GNAQ,
GNMT, GNS, GOLGA2, GPATCH8, GPI, GPR65, GPR75-ASB3, GPX4, GRB14, GRIA2, GRIA3, GRIK4, GRIK5, GRIN1, GRIN2B, GRIN2D, GRM4, GSC, GSK3B, GSTM2, GSTM3, HADH, HAPLN1, HAUS1, HAVCR1,
HCK, HCST, HDAC9, HECTD2, HERC6, HGF, HIF1A, HK1, HLA-DQB1, HLA-DQB2, HLA-DRA, HMGCR, HMGCS1, HOXA10, HOXA2, HOXA5, HOXD10, HOXD4, HOXD8, HPRT1, HSPA13, HSPA1A, HSPA1L, HSPA2, HSPB8,
HSPE1, HTR5A, HTRA1, ID2, IFI27, IFI27L1, IFI27L2, IFI44, IFI44L, IFIT2, IFITM1, IFITM2, IFITM3, IFNAR1, IFRD1, IGF1, IGFBP3, IGFBP4, IGFBP6, IGFBP7, IKBKB, IL11, IL13RA1, IL13RA2, IL1R1,
INA, INHBA, INPP1, INPP4B, IPO13, IRF1, ISL1, ITFG1, ITGA1, ITGA11, ITGA6, ITGAE, ITGB1, ITGB3, ITGB5, ITK, ITPR2, JADE2, JAG1, JAK1, JAK2, JKAMP, JUNB, KAT2B, KAT6A,
KAT6B, KCNA1, KCNF1, KCNG3, KCNJ15, KCNJ8, KCNK4, KCNK9, KCNQ3, KDELR2, KHDRBS3, KIF5C, KLF5, KLHL24, KRT17, KRT81, KTN1, L1CAM, LAMA2, LEFTY2, LGALS1, LHX2, LMO1, LOXL1, LPGAT1,
LRP10, LRRC3B, LRRFIP2, LSM6, LUM, LY96, LYRM1, LYSMD3, MALT1, MAMLD1, MAOA, MAOB, MAP1B, MAP1LC3A, MAP1LC3B, MAP1LC3B2, MAP2, MAP2K4, MAP6, MAPK9, MAPT, MAST2, MBNL2, MED1, MED12,
MED21, MEF2C, MEST, MET, MFAP5, MIF, MITF, MLC1, MLLT11, MMADHC, MMP1, MORN2, MPZL1, MRPL13, MRPL58, MRPS17, MRPS23, MSMO1, MSRA, MT3, MTF2, MUC20, MVP, MX1, MX2,
MYL9, NAIP, NAMPT, NCAM1, NCAN, NCOA3, NDRG1, NDUFB3, NDUFV2, NDUFV3, NFE2L2, NFIL3, NFKBIZ, NFYB, NHLH1, NIPSNAP3A, NIPSNAP3B, NLGN1, NLRC5, NNMT, NNT, NOS1, NPTX2, NR2F1, NR2F6,
NR3C1, NR4A2, NR4A3, NR5A1, NRAS, NRCAM, NRG1, NRXN1, NSA2, NSG1, NTRK3, NUCB2, OAZ1, OGN, OLFML2A, OLFML2B, OPHN1, ORMDL3, OST4, P2RX3, P4HA2, P4HTM, PAFAH1B1, PAIP1, PAK1,
PAK6, PALMD, PAPOLA, PAPPA, PARP14, PAX6, PCDHA5, PCK1, PDE1A, PDGFB, PDK4, PECAM1, PEG10, PEX11A, PEX3, PFKL, PFKP, PGM1, PHKB, PHLDA1, PI4KA, PIGB, PIGP, PIK3CA, PINK1,
PLA2G4A, PLA2G7, PLAU, PLP2, PLPPR4, PLRG1, PLXDC2, PNMT, POLB, POLR2I, POLR2K, POP4, POP5, POPDC3, POSTN, POU4F2, PPARA, PPARD, PPARG, PPARGC1A, PPIC, PPM1B, PPM1E, PPM1L, PPOX,
PPP1R13B, PPP1R17, PPP2R3C, PPP2R5E, PRC1, PRDX2, PRELID3B, PRG4, PRKAA1, PRKACB, PRKAG2, PRKCD, PRKCZ, PRKN, PRKX, PRKY, PROC, PROCR, PRPH, PRR11, PRSS1, PRSS2, PRSS23, PRSS3, PRSS3P2,
PRUNE1, PRUNE2, PSCA, PSEN2, PSENEN, PSIP1, PSMB8, PSMB9, PSMD8, PSME1, PTBP2, PTGER4, PTK2, PTPRM, RAB11FIP2, RAB1A, RAB31, RAB3B, RAD50, RALA, RANBP2, RAP1GAP, RAPGEF2, RARA, RASA1,
RASSF1, RASSF5, RB1, RBFOX3, RBKS, REEP5, REL, RELN, RET, RFNG, RFPL1, RFPL2, RFPL3, RFPL4A, RFPL4AL1, RGCC, RGR, RGS2, RIPK1, RNASE4, RNPC3, ROBO1, RPA2, RPA3, RPL19,
RPL28, RPL9, RPP40, RPRM, RPS17, RPS20, RPS27A, RPS6KA1, RRAGA, RTN2, RUFY3, RUNX1, RWDD4, S100A10, S100A16, S100A2, S100B, SACM1L, SALL3, SAMD9L, SAMHD1, SATB1, SBSPON, SCGB1A1, SCN2A,
SCN3A, SCN9A, SCOC, SDHB, SEC23A, SEC62, SEMA3A, SEMA5A, SEMA6A, SEMA6D, SERHL, SERHL2, SERPINE1, SESN1, SESN2, SGCB, SGCE, SGK1, SH3BGRL3, SH3BP5, SH3GLB1, SHB, SHC1, SHH, SKP1,
SLC10A2, SLC10A4, SLC11A2, SLC16A7, SLC17A6, SLC17A8, SLC18A2, SLC1A3, SLC25A14, SLC25A27, SLC25A46, SLC27A1, SLC2A14, SLC2A3, SLC30A1, SLC30A3, SLC35A1, SLC35B1, SLC39A10, SLC71A1, SLC7A5, SLC8A1, SLIT2, SMAD1, SMAD5,
SMAP1, SMARCA5, SMIM19, SNAI2, SNAP25, SNCA, SNURF, SNX13, SOCS2, SOCS3, SOS1, SOX4, SOX9, SPAG4, SPEN, SPOPL, SPP1, SPTSSB, SRP72, SSBP2, SSR1, SST, ST3GAL5, ST7, STAMBP,
STAT3, STAT4, STMN2, STX1A, STX4, STXBP1, SUCLA2, SULF1, SUMO1, SUZ12, SV2A, SYN1, SYNGR3, SYT4, SYTL2, TAGLN, TAP1, TARBP1, TBC1D30, TBPL1, TCERG1, TCF4, TCFL5, TERF2IP, TESK1,
TF, TGFB2, TGFB3, TH, THBD, THBS1, THEM4, THRB, THY1, TIMP1, TIMP2, TIMP3, TLE1, TM4SF1, TM9SF3, TMC5, TMC7, TMED10, TMED2, TMEM190, TMEM45A, TMEM50A, TNC, TNFAIP3, TNFRSF9,
TNFSF12, TNFSF12-TNFSF13, TOR1A, TPBG, TPM1, TPPP3, TPTEP2-CSNK1E, TRAF3IP2, TRAF6, TRAK2, TRAM1, TRAPPC3, TRIAP1, TRIB1, TRIB3, TRIM2, TRPC6, TRPC7, TRPV1, TSPAN1, TTC17, TTK, TTR, TUBA1A, TUBA1B,
TUBB2A, TWIST1, TXNIP, TXNRD2, UBE2A, UBE2K, UBE2Q2, UBE2V2, UBE3B, UBE3C, UBQLN2, UFM1, UNC50, USP6NL, VAMP2, VAMP7, VAT1, VAV3, VCAM1, VDAC1, VEGFA, WFDC2, WIPF2, WIPI1, WNT4,
WNT5A, WNT7B, XIAP, XKR4, YIPF5, YWHAB, YWHAZ, ZBTB41, ZFAND1, ZFAND2A, ZMYM2, ZNF185, ZNF274, ZNF318, ZNF395, ZNF420, ZNF469
